# TFAP2B (transcription factor AP-2 beta)

Organism: Homo sapiens
Source: ChEA3 tissue library, skin
Content: genes co-expressed with the factor in samples of this tissue

Co-expressed genes (299):
SOX5 SYTL5 RP13-492C18.2 RP11-378I6.3 OR8G2P NBPF5P EIF3FP1 OR10D3 AC009310.1 COL19A1 CTD-2269E23.3 RP11-275A14.1 OR8B4 RP11-378I6.2 MYH13 RP11-299H22.3 SUCLA2P2 OR8B8 RP11-601H16.1 PES1P1 OR8B10P POTEE AKAP8P1 OR8D2 POTEI
OR8G3 PCDHA8 SALL4P1 OR8D1 MED15P7 RP11-536C10.10 RP11-467M13.3 POTEG TPTE ALK OR51Q1 RP11-335E8.1 OGT BAGE2 RP11-42L13.3 GTF2IP13 AC000374.1 OR8X1P AC104389.31 OR51I2 OR8A2P TUBB8P1 CCDC144NL OR8B2 AACSP1
SLC5A3 MED15P1 RPL32P14 CTD-2269E23.2 OR51B6 PCDHA3 MYH4 OR51J1 GS1-600G8.4 OR52D1 PHF2P2 ATXN3L GAMTP2 OR8G1 SPATA31C2 OR8B6P TUFMP1 OR51M1 OR8C1P ANKRD30A OR51I1 MEOX2 AGMO AC073091.2 FAR2P1
MYSM1 RP11-236F9.2 NFYAP1 SRSF1P1 MYH1 GOLGA2P11 SUCLG2P4 RP11-419C19.1 LA16C-3G11.7 PPFIBP1 RYR2 WI2-88277B6.1 MZF1 RP11-419C19.3 DUXAP9 RP11-345K9.3 FP325317.1 RP11-381O7.3 OR51B8P GRAMD4P2 ACP6 PMPCAP1 RP11-574E24.3 TMPRSS5 RP13-146A14.1
ACTBL2 RP11-460N11.2 MMP16 CENPIP1 AC136616.1 DNM1 RP11-702C7.1 WDR27 OR8B9P FAR2P2 DPY19L3 BMS1P22 FAR2P4 OR51B3P AL356585.1 AL356585.2 RP11-373A6.1 OR51A10P NF1P6 CHRM3 AQP7P1 OR51B2 PHACTR2P1 RPP40P1 H2AP
PCDHA2 BNIP3P4 EPHA3 TMTC2 RP11-536C10.26 SLITRK5 NF1P8 PCDHA7 SLC6A10P OR8B1P PCDHA10 MTAP ZNF355P BIRC6 PHB2 SHROOM4 GOLGA8A RP11-124L9.2 AC002075.3 FOXR2 SORCS1 RP11-697E23.1 RAC1P9 POTEH SLC5A9
RP11-848G14.5 AL121578.7 RP11-262H14.5 AP000769.1 OR3D1P AL121578.5 SPICE1 UHRF2 MORC4 CCDC144BP ERBB3 SLC25A24P1 RP11-1415C14.3 USP24P1 SMG1P5 RP11-1023L17.2 OR6L2P ANKRD18A HGF ABCC6P1 HERC2P2 DYNC2H1 NSUN5P1 RGPD2 EYA4
BX004987.1 RP4-789D17.4 DOCK4 OR8Q1P BX072566.1 SLC26A2 NF1 POTEF ZFC3H1 OR13G1 PCDHA6 CREBZF RP11-419L9.1 NBPF4 RP11-498E11.2 E2F6P3 POLR2J2 TRPM3 DMRTA1 TXNL1P1 AL589743.1 OR51K1P MS4A13 INPP5F DPPA3P3
AC098826.5 AQP7 DCAF8 KRT8P4 GRM8 RP11-344E13.1 RP11-454P7.1 LUC7L3 RBM39 CHD6 CSPG4 MELTF AQP7P2 AP000705.6 TBX10 ITGB3 COL9A3 SNX18P12 CTD-2134P3.2 PRKDC BICD1 COA1 AC104057.1 PCDHB12 USP34
LRP8 ZNF75BP VENTXP3 CCDC14 UBR4 MOSMO DCAF16 GRIA2 RP11-454P7.3 RP11-667F9.1 NR2C2 NPAS2 VN1R53P WWP2 RP11-746P2.3 SNX18P3 PDE3A GRAMD1B AC104073.1 POTEB KNTC1 THADA BOD1L1 AC012512.1 SLC16A6P1
KCNV2 ADAM22 FNBP4 KMT2C BMS1P13 OR5AW1P POU2F1 FAM186B ZNF780B QRSL1P1 DNHD1 RP11-42L13.2 RP11-366M4.14 GS1-541M1.2 AL050303.11 MOCOS CH17-38B12.4 RP11-726G1.1 ZNF608 INTS3 SRGAP2 AC000362.1 ZFPM2 INTS4P2 INTS4
KHDC4 PCDHA5 RPS2P25 NAIP TNRC6A CLPSL1 TBC1D4 PCDHGB1 NTN3 OR51B5 FAM241A OR8B3 TUT4 RP11-328P23.2 IGKV1OR-3 ADGRV1 PTCH1 TBC1D8 STX16 TP53TG3HP RP13-492C18.1 NF1P7 SPDYE16 CTB-118P15.3
